maintenance of epithelial cell apical/basal polarity
Danio rerio, ZFIN single-gene phenotypes, by affected structure or process

The maintenance of the apicobasal polarity of an epithelial cell.

Identifier: GO:0045199
Parent terms: is a maintenance of apical/basal cell polarity; is a establishment or maintenance of epithelial cell apical/basal polarity
Aspect: biological process

Genes whose perturbation gives this phenotype (5):
- cdh2 (cadherin 2, type 1, N-cadherin (neuronal)): (disrupted) cdh2<r210/r210> ZDB-PUB-030307-7
- epb41l5 (erythrocyte membrane protein band 4.1 like 5): (disrupted) epb41l5<rw306/rw306>; rw0Tg ZDB-PUB-110131-12
- lin7c (lin-7 cell polarity scaffold C): (disrupted) AB + MO1-lin7c ZDB-PUB-090921-21
- prkci (protein kinase C, iota): (disrupted) WT + MO1-prkci ZDB-PUB-110131-12
- rras (RAS related): (disrupted) rw0Tg + MO1-rras ZDB-PUB-110131-12
